PDGFRA (platelet derived growth factor receptor alpha)
Homo sapiens, KEA3, STRING library

Content: functional partners from STRING

Associated proteins (1589):
FOXC1, NFKBIB, MYOCD, SH2B3, UBQLN1, ADAMTS5, MERTK, MAF, DVL3, TSC2, FOXJ3, SHC2, LRRC17, EPHA1, SH3GL3, LRP2, SHISA4, NHERF2, CREB1, SRPX, COL6A2, ZFPM2, FURIN, PDGFA, HNF4A,
IFNA8, OMD, AMHR2, FGF3, PTER, RAD23B, ACBD3, KRT19, WNT4, NCK1, MAGI2, WWP1, PLCL2, IRF6, AURKA, CDH1, SMUG1, NEDD8-MDP1, SCRIB, TCF4, FAP, DRD3, HGFAC, EPX, NOG,
RAD23A, CD5, MPL, FBN1, LRIG2, SOX17, TBX3, ROR2, CD22, LANCL2, PDGFB, FGFR1, NEDD4L, ZBTB18, CSF2, TBX6, IHH, DRD2, BGLAP, FBLN2, MAP1LC3B2, VEGFB, TOP2A, H3C11, E2F5,
NTRK2, SHOX2, SGCD, FLG2, MKX, MIXL1, CYB5R3, BDNF, NID2, TRIP11, LAMC1, RASGRF2, ALCAM, GABARAPL1, LRP1, MARCO, CEBPD, GFAP, MAST1, MTHFR, IL15, SOX1, PTPN6, TGFB3, DSPP,
DOK5, ZCCHC24, MRAS, IFNA4, DOLPP1, KIAA0319, CHL1, MECOM, D2HGDH, ACOT7, TUBE1, RASGRP3, GDF3, FOXE3, FOXC2, SMC1A, LAMA1, STAT6, ZEB2, CDKN1B, RUNX2, WDR74, CDKN1C, SEPTIN3, CSMD1,
REN, LGI1, PLEKHN1, TNFAIP6, INHBA, EPHA2, ERC1, PRDM14, CASP9, EGFLAM, EGF, APIP, PLCG2, DAB2, SCFD2, PSME2, OMG, LRIT3, RAF1, TFRC, SFRP1, TMEM130, WDTC1, PLCD1, IGFBP2,
CRKL, IL9, ISLR, PTGS2, YAP1, CREB3L2, ANOS1, FBXL7, ASNSD1, MYF5, B2M, H3C12, TNC, GTF3A, IFNA6, RARA, SPRY2, SMAD2, REG3A, BRAF, TBX18, PODN, SPRY1, PROX1, ADAM12,
CHI3L1, A2M, GLUL, YEATS4, SRC, DNASE2B, PHLPP2, SPP1, JAK2, FIP1L1, ACVRL1, PLCB3, EPCAM, ID4, SOX10, ARRB1, EZR, PCBP2, IFNA21, LNX1, RXRA, TGFBR2, FAF1, CEBPB, PRRX1,
PTEN, PITX2, PCDH18, CADM3, FABP4, ECM2, NSD3, ZNF148, TJP1, JAK1, MT-CYB, GLI3, IL6ST, PGM3, LIF, LRFN5, IGFBP5, EML4, NUAK1, FANCA, MYOD1, CD44, PTPRT, ARHGEF1, COL3A1,
HESX1, CSF3, MMP3, MYT1, SDHA, BIRC5, DPP7, OCA2, CCN1, DPPA2, ENO2, MYRF, CASP7, ADAMTS12, PTCRA, ISG15, PCOLCE, PLCL1, FYN, EPN1, SUFU, LHCGR, ITGA1, PTK7, IGSF8,
SELP, IL22, FCGR2B, H3C2, SPRY4, CNN1, TIMM8B, ELN, GRB10, DVL1, FGF1, KIF2C, LRRK1, TRIL, NHLH1, FLT1, MUC6, FTCD, RICTOR, DOCK2, EZH2, CD302, PAX3, SEPTIN8, NGFR,
GPC3, CRIP2, CDKN2A, ITPKC, PIK3C2B, A1BG-AS1, EIF5A2, SOS2, ATM, CYCS, ETV5, RAC2, ABLIM2, LRIT1, USHBP1, BMP3, PTN, CD80, DLK1, KCNN3, TBX20, IGFL1, CDH2, GAS1, ZNF423,
ACTG2, KDELR2, ITGAX, ZFP42, NTM, AIF1, DACT1, GRAPL, ABR, ARID1B, MST1R, CDC14A, CTTN, EREG, PGGT1B, TWIST1, CCNE1, KDR, TNS1, ITCH, CREBBP, HHEX, EFNA5, TYK2, IL2,
MSH2, MCAM, KLF5, PLCH1, EDNRA, KRT5, FOXO1, RAI14, CHGA, EPHA3, UTF1, MUC5AC, PLCB4, DLL1, KIAA1549, AQR, UBBP4, OSMR, EWSR1, GYPC, ITGB1, NPM1, HPRT1, DNAJC6, RPS6,
VEGFD, SEMA5A, EFNB1, ACVR2A, FZD4, HIBCH, LAMB1, GAP43, EPHA6, CTNND2, SOX11, SALL2, MEF2A, CLEC3B, NGF, CETN2, ARPC1A, DHH, MAP1LC3A, IGFBP4, DUSP6, ITGA2B, FGF19, NPPA, HOXC6,
SFRP2, SNX4, AGAP2, BSG, ALB, MDM4, SHOX, STAG2, PLG, FOLR1, TFAP2B, CENPC, LGR5, KLF4, PTPN1, FASN, EFNA2, NOTCH3, STAT3, ANO1, GRAP2, WNT2, ID2, SPRY3, UBL7,
LGR4, MUSK, SFTPC, BANK1, FZD7, FGF13, ALDH1L1, RSPO2, ACTA2, RASL11B, USF2, IFT88, SOX8, AP2M1, ARAF, CCND2, LINGO1, APOE, TGFBR1, UBE2L3, MPO, IL24, PTPN12, STAT5B, ETV2,
ANTXR1, HRAS, PPP3CA, LEFTY1, ALDH1A1, RASSF1, COL6A1, DLX2, COL8A2, IL12A, EDIL3, SST, ROCK1, MSX1, ACTA1, LPAR1, ATMIN, STC2, FOXF1, ACTB, FGF21, AMER1, EIF4EBP1, CTSG, THBS2,
FLT3LG, KMT2A, CUX1, IL7, GATA1, GHR, SOX5, ICAM1, PTH1R, CLU, SUPT6H, DNMT3B, IKZF1, ZIC1, GNAS, MRAP, CDK6, FGFR1OP2, PPM1D, DOCK7, SMAD3, MC1R, COL1A2, IL13, MAG,
PLAU, COL2A1, MTOR, NCAM1, CAV3, DIO2, CSPG4, PSEN2, CRX, WFDC1, DMRT1, SDC4, CD200, MAPK14, SNAI2, TCF7L2, CSF1, DOCK1, SUZ12, SERPINE1, MKI67, AQP1, CNTF, MLH1, SOCS2,
PGR, GFRA1, PTGDS, ROR1, LYN, AGTR1, FZD1, FMN1, NKX2-1, DOCK4, KIDINS220, IL1B, DOK4, COL12A1, PLAG1, AQP4, GAPDH, EGFR, TEK, DRD4, KDM6A, SPON1, PTPRR, KERA, HHIP,
PPP3R1, VSTM4, EP300, LOXL1, USP7, NME1, MYCN, RHOA, VIM, CASP3, ETV6, AMH, VAV1, EPN2, SKIL, DLG1, SMAD5, DRD5, COL4A1, UBB, KCTD12, RAD51, SH3GLB1, IL17A, PDPN,
ALPL, JUN, FBLN1, SLC6A4, TNFSF10, DCBLD2, VEGFA, ITPKB, USH2A, AMELX, CRK, SYK, LRRC66, COL4A5, FUT4, IGF1R, GAS7, ASXL1, PIK3R1, MMP14, CLDN11, IL19, LRP6, CD33, CD52,
ITGB3, LSAMP, NTN5, KIF3C, CXCL8, VAV2, GLI2, IFNA16, RPS27A, RTN4R, KAZALD1, KRT7, DCHS1, DUSP10, MAP1LC3B, ALDH1A2, LY75-CD302, CRYAB, NFKBIE, IGLL5, ROBO4, CSMD3, MDK, WT1, ROS1,
FH, CEACAM5, EFNB3, DNASE1, ID1, MAPK1, IL5RA, CEP85L, IFNE, QKI, FOXD3, HAPLN2, NRP1, TFPI2, TMEM204, CCNA2, ANGPT2, SHC4, CCL5, KIF3A, DECR1, IL23A, OSM, DOK2, PTGFRN,
COL4A3, FGF23, RCBTB1, IFNA14, NEDD8, ONECUT1, IL20, FGF11, MYBL1, BMI1, VCL, EFNA1, FMOD, EDN1, FRS2, PRR7, POR, AKT1, SDHD, CBL, PTPRG, DNAL4, MYH11, IFNL1, SMYD1,
NFIX, MOBP, DNAAF4, EPHB4, KRT18, PTPN11, SLIT2, AR, FAU, SLC9A3, SHC3, ZAP70, LRRC40, CDC27, OLIG1, FOXM1, LCTL, IL11, FGF18, WNT7B, PLCH2, ADAM33, EPHA4, CDKN2B, PLCB2,
SLIT1, IFNA10, FIBIN, KIF3B, EOMES, ROBO1, FLT3, CDH11, CCL2, TBX21, KMT2D, CALR, LRRK2, HES3, ESRRB, PTCH1, NCK2, PPP2R1A, TUBA3C, IGFBP7, LYVE1, NOTCH1, TWIST2, HOXB4, WNT16,
MCM3, MMP9, LRIG1, FUS, IGF2, SH3GL1, EPO, SMURF2, DKK1, PLCG1, TYMS, SLC25A33, MMP1, WIF1, MAP2K1, RET, PAMR1, PTPRK, MMP2, SNCAIP, CD86, SLC34A1, ERCC5, AXL, S100B,
CDKN2C, RASGRP2, CR1, HAPLN1, PRKN, AGRN, LIG3, PBX1, AKT3, SMO, SLC1A3, IL4R, TACC3, BCAR1, ECT2L, TLE3, SDHAF2, PAX2, KIF5B, PRDX2, GAB2, NTN1, HMCN1, DCX, ABCB1,
SYNGAP1, PECAM1, ACAN, CHMP5, FOXP1, GABRA1, REM1, APP, MFAP5, NRG3, PRL, CCN4, FGF10, GDF10, LDB2, EFNA4, TUBB, TIMP1, DAXX, DPM1, TLR4, NRCAM, IRS1, EPHB6, LRRC32,
VASN, SMN1, CYP11A1, MAML2, KLF2, RASGRP1, VOPP1, CLEC11A, S1PR2, NR0B1, HSPA4, LRCH2, SPHK1, FSTL1, APC, IGF1, MRC2, SEPTIN14, PTPN22, LGALS1, ABCG2, DOK1, PLCD3, LRFN2, NRG2,
TRAF6, SYP, LOX, PVALB, GAS6, NRL, ITGB2, EMP1, LEFTY2, LY75, GRM1, CNTN3, ZNF521, DAB2IP, WNT8A, FUBP1, SNAI1, PTH, FOXP3, GMDS, LAMA2, COL1A1, FOXO3, MSH6, RDX,
VEGFC, SPTA1, MRC1, CAV1, GPC6, FMNL2, VCAN, NR2F1, NOP53, WNT7A, DDIT3, UCP1, BCOR, EPRS1, BMP5, CYP26A1, TSKU, GH1, KLK8, MYG1, CRIPTO, GTF2I, KMT2B, FN1, PPARGC1A,
IL4, FGF16, LMO2, PAX6, MEOX2, PMS2, TTN, COL22A1, RASA1, LRRN3, PTPN18, TBX4, HELT, NFASC, FRZB, ANGPT1, CXCR4, SHB, SNX6, RNASE3, BCL2L1, TBX2, FZD9, BMPR1B, SNX2,
LRIG3, PLCZ1, NID1, DDR2, PEG3, SPARC, SNX15, RBFOX3, JAK3, FGF17, BOC, DLL3, CNP, PIK3CA, BTC, GREM1, TFAP2A, CD69, BMPR2, U2AF1L4, ETS1, PPARG, GAB1, CDKN3, PKM,
ITGA5, SFRP4, NEURL1B, CTSL, H3C7, CSF3R, RSPO1, SLC25A16, COL11A1, LDHA, PMP22, PI3, PPARA, CEBPA, FAM193B, FGF14, ZRSR2, NFKBIA, CDK9, AREG, MMP12, DNMT3A, GATA3, TGFA, RHOC,
BMP4, UBQLN2, MOG, CCN5, ARL9, IFNA2, ETS2, WNT1, EMCN, PDE7B, ENG, MAPK9, CFH, TET2, POTEF, PDGFC, AHI1, GRAP, CFP, UBE2E3, SRF, CACNA2D1, CCND3, TAL1, TCOF1,
SNCA, PIK3AP1, NAT9, NEUROG2, LEPR, WNT6, TERT, IL12B, ARSA, ADAM17, GABRA6, SNTB1, KMT2C, PIK3CB, ADIPOQ, CDX2, NTF3, SMARCD3, OPALIN, TRIB1, MYCL, GNAQ, MSTN, ACKR3, BRCA2,
SP7, ENTHD1, DUSP1, CD9, DMD, UBQLN3, NSMCE3, DROSHA, DOCK3, TP63, CTF1, SOX9, COL6A3, DCN, BCAM, CD8A, WNT5B, BMPR1A, GALC, DKK2, HMOX1, CD2, TRAF7, NUMB, UBE3A,
DUSP12, IFNA17, MSN, UBQLN4, LUM, CD34, MPDZ, KITLG, SH3GL2, CTCF, FGF20, ABL2, PIK3CG, PDGFD, ITGA6, FCGR1BP, IL6, LRP1B, LMOD1, FRS3, GJA1, IDH2, FOXJ1, CDKN1A, MEF2C,
HES5, HDAC1, CMPK1, SDHC, SHC1, FGF8, TNNT2, KRT20, IGDCC3, SLC16A1, COL4A2, THPO, NKX2-5, SMAD7, NTF4, IL5, OLFML3, PGK1, PTCH2, HSPB6, ADAMTSL1, SEMA3D, ITGB8, IFNK, THOC5,
MAGI3, VCAM1, DNTT, RHO, THY1, EVPL, RABEP1, ISL1, RB1, NFKB1, CD248, FOXA2, SP8, FZR1, SETBP1, EPHB1, CYP19A1, COL16A1, HSD3B1, IFNB1, ALK, NCAN, ROBO2, TGFBI, FARP1,
GSX1, SEC61G, PROM1, ATRX, NANOG, NTN3, VAX2, EDNRB, BMP7, CBLB, CCND1, GRB7, CCR2, ERBB3, PTK2, NKX2-2, IFNA13, FOXG1, ITGA3, S100A4, BCORL1, AXIN2, NSD2, IFNW1, WNT5A,
CSH1, NEFL, DISP1, NHERF1, NANOGNB, SOX7, IRS2, VWF, EFEMP1, U2AF1, PGF, PMS1, IFNA7, SULF1, CDK4, CTNNB1, COL5A1, IFNA1, FOXL2, DOK6, POU3F2, PTPRN2, H3C1, TLE1, NRG1,
SUCLG2, ENPP6, KRT8, PRDM2, ZFAND4, FABP7, F2R, DRD1, NAMPT, HAND2, UCHL1, NUAK2, FGFR4, PODXL, EFNB2, TMEM165, LCT, FGF4, RPTOR, VWA7, HOXC8, ARHGAP35, SOCS3, H3C8, ITGB5,
NTRK1, DDR1, SHF, PLPP6, RGS5, FGF9, TIMP3, SSX1, TP73, CCNE2, ITGA4, IFNL2, CD24, H3C3, CDC42, POSTN, MTSS2, KLB, ZNF24, SGCB, PRAM1, MMP13, SMURF1, MAST3, MRGPRF,
RAPGEF1, LATS2, PDZRN3, SIGLEC1, SHH, FCGR1A, LIG4, CTLA4, ARGFX, RSPO3, FGF2, IL17F, WEE1, TGFB1, TNFRSF8, ARID1A, GATA4, NODAL, PAX5, AKAP17A, VAV3, POU5F1, LHX2, TUBA3D, SS18,
NAV3, UBL4B, FLRT3, SIRPA, WNT11, FIZ1, SRPK1, CXCL1, NR2F2, GSX2, EFS, INSR, THBS1, PLCB1, PIK3C2G, FOXA1, DKK3, KCNK12, ITGB4, OASL, CD68, ITGAE, NTNG2, FGFR2, LIN28A,
FBXW7, UBC, PML, HMOX2, PRKCQ, USF1, MEOX1, RASL12, ZIC3, VANGL2, BPNT1, OLIG2, ARNT, AURKB, KRAS, PTPRC, SVEP1, SNRNP70, MYOG, EPHB2, ZFYVE9, AKT2, PAX7, PRKCI, H3C10,
ADGRA2, PLP1, HSPG2, SELE, MAP2K2, NRP2, IFNA5, MYL2, RFX2, PDGFRB, IL17D, IL3, TP53, TACC1, MAP2K5, IGFBP6, LTBP4, GDF6, BGN, ERCC2, GLI1, TBXT, STAT5A, KIT, ITGAV,
SMAD4, LZTR1, IGFBP3, TBX22, ROBO3, MXRA8, GRB14, EPOR, MAPK3, WWTR1, LIFR, UBL4A, MITF, CABP1, NOX1, RIN1, TSLP, SH3GLB2, TGFB2, AGR2, TIMP2, CACNB1, TGFBR3, RRAS, EPAS1,
MELK, TMED9, ESR1, NECTIN1, FOXO4, E2F3, PARK7, TBX5, NTRK3, CSH2, FLRT2, COX8A, IL10, SDHB, DICER1, CYP3A4, TMEM26, CCNB1, GRB2, SPN, DMBT1, CD274, H3-7, IRX3, MYO18A,
COL5A3, TTYH2, CCNB2, BECN1, FMNL3, GSK3B, NEURL1, CHD7, CDH5, RUNX1T1, OTX2, ETV4, H3C6, HBEGF, FOXA3, TXNDC5, ITGAM, SSX2, HIF1A, PHF6, NT5E, UBQLNL, NFATC4, MYH6, AFP,
BICRA, EPHA7, RRM2, SH3KBP1, MAPK8, AEBP1, NRAS, CCDC6, PIK3R3, ERBB2, FLT4, PTPRM, ANPEP, MLLT3, LGALS3, IFNL3, IL23R, CITED2, PLAC9, GPR17, AMBN, CACNB2, IL1R1, IFNG, FAT4,
C1QBP, STAT1, ASPN, PAX1, EPS15, NDRG2, PLIN1, SOS1, PTPRZ1, CHEK1, INS, DNM2, APLNR, OSR2, NOTCH2, CSMD2, ANXA5, MBP, DOCK5, MAST2, GATA6, ACVR1, EGR1, SMARCB1, BIRC2,
IL2RG, LRRC15, ZEB1, PMPCA, HMGA2, PLCE1, H3-3B, ITGA2, AIRE, SLC7A11, CIC, ABL1, SYT1, KRT14, PIK3R2, MYC, HOXB6, BCR, GDF5, IGSF3, PLCD4, EFEMP2, GABARAPL2, SRSF2, IGFBPL1,
PLAT, SOX4, ITGA8, MAPK7, ACVR1B, GABARAP, COL5A2, ETV1, GRIA3, DOK3, PDCD4, GATA2, ALX3, ERBB4, HDAC4, SLIT3, GNA11, MAPK11, COL14A1, RHOJ, FGF5, LAMA4, PIK3CD, LEP, SOX6,
MDM2, EPS15L1, FOS, JAG2, WNT3A, ADAMTS2, SETD2, DDX5, HAS2, OGN, DNMT1, BCAR3, TCF21, MSI1, CD101, GDF11, XRCC2, MESP1, MESP2, TUBA4A, MPZ, FGF7, KL, ACTC1, CTHRC1,
ZMYM2, CCN2, UBD, IL21, MAP2K7, PXN, BRCA1, HSD11B1, ASCL1, FGFR3, SLC12A5, CNTN4, CBLC, NFE2L2, NF2, MCL1, RRAS2, BCAN, SRRM1, KEL, WNT3, FCGR2A, CD19, EIF3A, FGF12,
TNF, FGF6, TEAD3, EDN3, GLIS1, MME, LAYN, GNRHR, JUND, CXCL12, PTPRQ, CADM4, RORC, CALD1, CHIC2, ATF5, VHL, ANGPTL2, H2BC21, CDH17, RNASE2, SPATA8, ANGPT4, NES, GSC,
LEF1, IDH1, DCDC2, HMCN2, EMILIN1, CYB5R2, TIMM8A, ITGB6, FAT1, SMOC2, MAP1LC3C, MAP2K3, WNT2B, NF1, MFAP4, MGMT, ACVR2B, FGF22, HSP90AA1, EPHB3, CHEK2, NTNG1, MET, NEDD4, RNF41,
PRG2, PGLS, TAGLN, EPN3, EYS, SMARCA4, GNRH1, CYP26B1, VANGL1, BMP6, BMP2, FLNC, GREM2, TOP1, ITGA7, JAG1, AMOTL2, MZF1, MUC1, SOX2, MEN1, BUB1, EPHA5, PTPRD, EFNA3,
MXRA5, NKX6-2, MTAP, GDNF, TBX1, H3-3A, SMYD4, H3C4, CTSS, HGF, URAD, ZIC2, ACTG1, STK11
